Organism: Homo sapiens
Source: ChEA3 tissue library, colon
Content: genes co-expressed with the factor in samples of this tissue

Co-expressed genes (300):
CDCA4, BIRC5, KIF2C, CCNF, XPO5, UHRF1, MCM2, RRP1B, KPNA2, NCAPD3, CAD, CDK2, LMNB2, PARP1, NUP188, BUB1, CDK1, PRC1, FOXK2, KDM1A, CCT3, PBK, TRAP1, MCM3, POMGNT2,
NCAPG, WDCP, QSOX2, EPOP, NCAPG2, ILF2, CCT7, SUPT16H, DEPDC1B, MAD2L1, RPA1, DHX30, SLBP, CDCA5, NCAPD2, ZNF48, UBE2O, MCM6, SAPCD2, CHAF1A, NPM3, GTSE1, MCM10, WDR5, NCAPH,
PAK6, CAMK2N2, TP73, CDCA2, ABCF2, RACGAP1, POLR3H, FAM241B, STIP1, CKAP5, GEMIN4, DHX37, ELAC2, CCT4, NUP93, KIFC1, MCM4, THOP1, UTP18, ARHGAP11A, DNMT1, CDC6, EXO1, TSSK5P, ESPL1,
EFTUD2, PPAT, PAX9, ORC1, JAG2, STMN1, TEDC2, NOC2L, BUB1B, CDCA8, SLC39A6, CCT2, SHMT2, CDC7, IMPDH2, MCMBP, CENPA, CBX8, MAD2L2, NME1, RFWD3, DBNDD1, CBX1, KIF4A, EME1,
PFKM, TPX2, MCIDAS, ANKRD13B, ASIC1, CCT8, PRPF4, RUVBL2, RAN, DNMT3B, SSRP1, FOXD4, CCT6A, PRMT5, GEMIN5, NONO, SRRM3, TRIM37, SPINDOC, NUSAP1, DDX21, DHX9, MCM7, SPAG5, DUSP9,
KIF23, ACTG1, PIMREG, WDHD1, OTX1, NUP160, TRIM28, CDT1, DLGAP5, SNRPB, DDIAS, PRMT1, CCNB1, CKAP2, DMKN, FAM131C, AHCY, XRCC5, SAE1, UBFD1, RRM1, CCNA2, GINS2, ADGRL1, C4orf46,
MSH2, TCF3, IPO9, BUB3, ZNF367, CAMSAP1, WNT10B, USH1G, POLR1B, MTHFD1L, CDC20, BOP1, AIF1L, LHB, LARGE2, KIF18B, SHCBP1, SOCS7, FAM171A2, DNAJC9, TFDP1, IPO5, PARP2, CEP55, KPNB1,
EMC8, RCC2, SET, PGAM5, ENTR1, FEN1, PLK4, CEP85, FANCG, RANGAP1, CSE1L, RP11-5P18.10, KNSTRN, TUBB, USP39, KREMEN2, CENPF, PPM1G, RAC3, RAD54L, USP5, PKN3, TOPBP1, ARID3C, CGB7,
INCENP, CTU2, POLR3G, CDK4, NT5C3B, EXOSC9, NOP2, NUF2, DBIL5P, KIF11, KIF14, TEAD4, DTL, CBX6, RAD23B, SMG8, MEX3D, CDC25A, PAICS, CENPO, BLM, CHD4, PCGF6, ELAVL1, BAZ1B,
NOB1, KIF20A, ACTR5, PTK7, FANCI, RP11-155G14.5, SMIM45, AEN, PHKA1, POLD1, MAPK12, THOC3, GTF3C4, RUMY4, MCM5, XRN2, GINS1, PA2G4, GTF2H4, WDR43, XRCC6, PACC1, ZMYND19, WDR75, TCOF1,
MCTS2, TTK, TSN, WDR3, PTPRU, ZBTB39, CBFB, PGBD1, GTPBP4, ERCC2, NXPH4, SF3B3, RFC4, TSR1, HOXC13, TMPO, HROB, CDC45, CHEK1, CCT5, DDB1, MRGBP, DCLRE1A, NAT10, NOC3L,
PLK1, RCC1, ATP6V1E2, DHX33, GMPS, C1QL4, POLR1E, DBF4, ABCE1, EZH2, SERBP1, SRSF1, NOP14, DEPDC1, CKS2, ZNF146, RECQL4, CDR2L, CIP2A, AASDHPPT, UNG, PDCD11, TKT, AGBL5, UBE2S

Transcription factor: CBX2 (chromobox 2)
